Organism: Bos taurus
Source: Gene Ontology annotations
Aspect: biological process
Evidence codes: IBA biological aspect of ancestor; IEA electronic annotation; ISS sequence or structural similarity

Genes annotated directly (7):
- MIA3 (MIA SH3 domain ER export factor 3): involved in, IBA; IEA; ISS
- STX17 (syntaxin 17): involved in, ISS; IEA
- VAMP7 (vesicle associated membrane protein 7): involved in, ISS PMID:16495485
- SEC24A (SEC24 homolog A, COPII coat complex component): involved in, IEA; ISS
- STEEP1 (STING1 ER exit protein 1): involved in, IEA; ISS (has input STING1); IBA
- SEC16B (SEC16 homolog B, endoplasmic reticulum export factor): involved in, IEA; ISS; IBA
- SPAST (spastin): involved in, ISS; IEA

Genes annotated directly: involved in, IEA (34):
- TFG (trafficking from ER to golgi regulator)
- ERGIC1 (endoplasmic reticulum-golgi intermediate compartment 1)
- RAB1A (RAB1A, member RAS oncogene family)
- GOSR1 (golgi SNAP receptor complex member 1)
- SEC22B (SEC22 homolog B, vesicle trafficking protein)
- SEC31B (SEC31 homolog B, COPII coat complex component)
- SEC23A (SEC23 homolog A, COPII coat complex component)
- TRAPPC11 (trafficking protein particle complex subunit 11)
- CUL3 (cullin 3)
- SEC31A (SEC31 homolog A, COPII coat complex component)
- TRAPPC2L (trafficking protein particle complex subunit 2L)
- ZW10 (zw10 kinetochore protein)
- PREB (prolactin regulatory element binding)
- SEC24C (SEC24 homolog C, COPII coat complex component)
- YIF1B (Yip1 interacting factor homolog B, membrane trafficking protein)
- SEC24D (SEC24 homolog D, COPII coat complex component)
- YIPF6 (Yip1 domain family member 6)
- SEC23IP (SEC23 interacting protein)
- BCAP31 (B cell receptor associated protein 31)
- SEC22A (SEC22 homolog A, vesicle trafficking protein)
- GOLT1A (golgi transport 1A)
- WHAMM (WASP homolog associated with actin, golgi membranes and microtubules)
- COPA (COPI coat complex subunit alpha)
- NRBP1 (nuclear receptor binding protein 1)
- YIPF4 (Yip1 domain family member 4)
- ERGIC2 (ERGIC and golgi 2)
- MPPE1 (metallophosphoesterase 1)
- GOLT1B (golgi transport 1B)
- ANK1 (ankyrin 1)
- SEC23B (SEC23 homolog B, COPII coat complex component)
- TRAPPC2 (trafficking protein particle complex subunit 2)
- CREB3L2 (cAMP responsive element binding protein 3 like 2)
- SEC24B (SEC24 homolog B, COPII coat complex component)
- PEF1 (penta-EF-hand domain containing 1)

Genes annotated directly: involved in, IBA (21):
- ARCN1 (archain 1)
- COPB1 (COPI coat complex subunit beta 1)
- E1BE23
- G5E666
- IER3IP1 (immediate early response 3 interacting protein 1)
- LMAN2L (lectin, mannose binding 2 like)
- RABGGTA (Rab geranylgeranyltransferase subunit alpha)
- STX5 (syntaxin 5)
- TMED1 (transmembrane p24 trafficking protein 1)
- TMED10 (transmembrane p24 trafficking protein 10)
- TMED3 (transmembrane p24 trafficking protein 3)
- TMED4 (transmembrane p24 trafficking protein 4)
- TMED5 (transmembrane p24 trafficking protein 5)
- TMED6 (transmembrane p24 trafficking protein 6)
- TMED9 (transmembrane emp24 protein transport domain containing 9)
- TRAPPC1 (trafficking protein particle complex subunit 1)
- TRAPPC3L (trafficking protein particle complex subunit 3L)
- TRAPPC5 (trafficking protein particle complex subunit 5)
- TRAPPC6A (trafficking protein particle complex subunit 6A)
- TRAPPC6B (trafficking protein particle complex subunit 6B)
- USO1 (USO1 vesicle transport factor)

Genes annotated directly: involved in, IEA; IBA (5):
SEC22C, TEX261, YIF1A, YIPF5, YIPF7

Genes annotated directly: involved in, ISS (5):
CD81, KLHL12, SEC13, SURF4, YKT6

Genes annotated directly: involved in, IBA; IEA (4):
- ACBD3 (acyl-CoA binding domain containing 3)
- SEC16A (SEC16 homolog A, endoplasmic reticulum export factor)
- TBC1D20 (TBC1 domain family member 20)
- COG3 (component of oligomeric golgi complex 3)

Genes annotated directly: involved in, ISS; IBA; IEA (4):
CNIH4, SAR1A, SAR1B, TRAPPC4

Further genes annotated to more specific terms (4):
- CIDEB (cell death inducing DFFA like effector b)
- LRRK2 (leucine rich repeat kinase 2)
- MAPK15 (mitogen-activated protein kinase 15)
- SCAP (SREBF chaperone)

GO term: endoplasmic reticulum to Golgi vesicle-mediated transport
The directed movement of substances from the endoplasmic reticulum (ER) to the Golgi, mediated by COP II vesicles. Small COP II coated vesicles form from the ER and then fuse directly with the cis-Golgi. Larger structures are transported along microtubules to the cis-Golgi.
Identifier: GO:0006888
Synonyms: anterograde (ER to Golgi) transport; anterograde transport, endoplasmic reticulum to Golgi; anterograde transport, ER to Golgi; anterograde vesicle-mediated transport, endoplasmic reticulum to Golgi; anterograde vesicle-mediated transport, ER to Golgi; endoplasmic reticulum to Golgi transport
Parent terms: is a intracellular transport; is a Golgi vesicle transport
Child terms with annotated genes: COPII-coated vesicle budding (23)
